Organism: Xenopus laevis
Source: Xenbase phenotype annotations

Genes whose perturbation gives this phenotype (4):
- gmnc.L (geminin coiled-coil domain containing L homeolog): morpholino injection PMID:26778655
- ctdspl.L (CTD small phosphatase like L homeolog): morpholino injection PMID:26013826
- ctdspl.S (CTD small phosphatase like S homeolog): morpholino injection PMID:26013826
- gmnc.S (geminin coiled-coil domain containing S homeolog): morpholino injection PMID:26778655

Phenotype: abnormal development of embryo
An abnormal development of the embryo.
Identifier: XPO:0131871
